Gene set: MP_DILATED_HAIR_FOLLICLE
Species: Mus musculus
Database: MSigDB 2026.2.Mm, Mammalian Phenotype Ontology
Description: the luminal space of one or more of the hair follicles is increased in volume or area, sometimes with an increase of contained fluid or sebum
Exact source: MP:0010699

Members (8):
Acer1, Awat2, Card14, Cd109, Hr, Mpzl3, Vdr, Zdhhc21
